GO term: apical cortex
Species: Homo sapiens
Database: Gene Ontology annotations
Description: The region that lies just beneath the plasma membrane on the apical edge of a cell.
Identifier: GO:0045179
Parent terms: is a cell cortex region
Child terms with annotated genes: raps-insc complex (2)
Aspect: cellular component
Evidence codes: IBA biological aspect of ancestor; IDA direct assay; IEA electronic annotation

Genes annotated directly (7):
- FABP2 (fatty acid binding protein 2): located in, IEA
- INSC (INSC spindle orientation adaptor protein): is active in, IBA
- MYO5B (myosin VB): located in, IDA PMID:21206382
- PRKCZ (protein kinase C zeta): located in, IEA
- SAPCD2 (suppressor APC domain containing 2): located in, IDA PMID:26766442; IEA
- SPTBN5 (spectrin beta, non-erythrocytic 5): located in, IEA
- TCHP (trichoplein keratin filament binding): located in, IDA PMID:15731013

Further genes annotated to more specific terms (1):
GPSM2
